Compound: WAY-320278
Species: Homo sapiens
Database: Probes & Drugs

Targets (4):
- NPC1 (NPC intracellular cholesterol transporter 1): biochemical pActivity 5.5
- RAB9A (RAB9A, member RAS oncogene family): biochemical pActivity 5.2
- RORC (RAR related orphan receptor C): biochemical pActivity 5.1
- SKN-1: biochemical pActivity 5.22
